Organism: Homo sapiens
Source: CellMarker 2.0
Tissue: Peripheral blood
Condition: normal

Marker genes (3):
- ITGAX (integrin subunit alpha X): experiment (PMID 33692781)
- PTPRC (protein tyrosine phosphatase receptor type C): reported as CD45; experiment (PMID 33692781)
- HLA-DR: experiment (PMID 33692781)

Cell type: Myeloid dendritic cell 1, Peripheral blood
Papers: Increased Frequency of Dysfunctional Siglec-7 CD57+PD-1+ Natural Killer Cells in Patients With Non-alcoholic Fatty Liver Disease. Frontiers in immunology 2021 (PMID 33692781)
